Poland syndrome
Homo sapiens, Enrichr library Rare Diseases AutoRIF ARCHS4 Predictions

Set type: genes associated with a disease
Resource: https://amp.pharm.mssm.edu/geneshot/

Genes (200):
ABCD1, ACSL1, ADORA2A, AGPAT3, ALB, ALDH4A1, AMBP, AMPD3, ANAPC2, ANPEP, ANXA11, AP1B1, APH1A, APOC1, APOH, ARAP1, ARHGAP31, ARHGEF10L, ARHGEF11, ARHGEF2, ASGR2, ATF5, ATRN, ATXN2L, BCL3,
C1QA, C1QC, C2, C4A, CCR5, CD163, CD68, CEBPB, CERS2, CFB, CHMP4B, CLCN7, CMTR1, CPB2, CREG1, CTDSP1, CTSA, CTSB, CTSD, CTSZ, CYP27A1, DHX58, DNM2, DOT1L, EHBP1L1,
EHD1, ELF4, ELL, EMILIN2, EPOP, F11, F2, FBRS, FCGRT, FGA, FGB, FGL1, FLVCR2, FURIN, GAA, GAK, GLUD1, GNS, GPR84, GRAMD1A, GRAMD4, GRINA, GRN, H6PD, HCK,
HELZ2, HGD, HPR, ICAM1, IFNGR2, IGF2R, IL13RA1, IL1RN, INF2, ISY1-RAB43, ITIH1, ITIH3, KHNYN, KIAA2013, LAMP1, LILRB2, LILRB4, LRP10, MAN2B1, MAP3K11, MAPKAPK2, MAT1A, MGAT1, MGAT4B, MINK1,
MMP19, MOB3C, MOGS, MSC, MST1, MYO9B, NAGLU, NFKB1, NFKB2, NFKBIE, NINJ1, NOP9, NPL, NUCB1, OGFR, ORM2, OSCAR, PACSIN2, PAH, PCK2, PFKFB3, PI4K2B, PICALM, PIK3R5, PILRA,
PIM3, PLAUR, PLEKHM2, PLEKHO2, PLXND1, PNPLA6, POR, PPP1R12C, PPP6R1, PRKCD, PROC, PSAP, PTPN1, RAB35, RAB5C, RAB7B, RAPGEF1, RELB, RIPK1, RNF19B, RRBP1, RXRA, SBNO2, SDF4, SELENOP,
SEPTIN9, SERPINA1, SERPINF2, SIGLEC1, SIRPA, SLC15A3, SLC38A10, SLC39A14, SLCO2B1, SPHK1, SPSB1, SQOR, SRC, STAB1, STAT6, STK40, SUPT6H, TAOK2, TBC1D2B, TCIRG1, TEP1, TGOLN2, TICAM1, TJP2, TLN1,
TMBIM1, TMEM127, TMEM259, TMEM63B, TNFAIP2, TNFRSF14, TNFRSF1B, TNIP1, TOM1, TPCN1, TPP1, TRAF1, TRAPPC10, TRIM25, TRIP10, TYMP, UNC93B1, UPF1, USF2, USP12, VASP, WDR81, XXBAC-BPG116M5.17, ZC3H12A, ZDHHC5
